Organism: Homo sapiens
Source: GenCC gene-disease validity submissions

Genes (1):
- ARL3 (ARF like GTPase 3): limited (autosomal dominant, Ambry Genetics); strong (autosomal dominant, Labcorp Genetics (formerly Invitae)) PMID:16565502 PMID:25422369; limited (autosomal dominant, G2P) PMID:26964041; moderate (autosomal recessive, PanelApp Australia) PMID:26964041 PMID:30932721

Disease: retinitis pigmentosa 83
Identifier: MONDO:0032577
